# Breast cancer male

Organism: Homo sapiens
Source: Enrichr library Rare Diseases GeneRIF Gene Lists
Set type: genes associated with a disease
Resource: https://www.ncbi.nlm.nih.gov/gene/about-generif

Genes (107):
KRAS, TP53, MDM2, CDH2, NFE2L2, ESR1, MDM4, AR, DYRK2, PALB2, CDH1, RAD51C, BMI1, AURKA, PRKAA1, LAMP3, MET, EZH2, CTSL, PARP1, LASP1, MKI67, MYB, BAD, HIF1A,
TGFB1, TERT, FTO, CAV1, MIR125A, SNAI1, ESR2, VEGFA, NUCB2, PIK3CA, SPARC, CD274, NAMPT, ATM, SPDEF, HOTAIR, AXL, CDKN1A, GATA3, GAS5, CCAR2, RET, CHEK2, FOXP3, BRAF,
CDKN1B, NCOA3, FBXW7, MMP9, YBX1, GREB1, MIR21, SULT1A1, MMP3, BRMS1, NTRK3, CREB1, MUC1, TP63, STAT3, CDC73, BRCA1, ABCG2, WWTR1, NFKB1, EGFR, MED12, SIRT1, FOXM1, ETV6,
ERBB3, PPM1D, ABCB1, ZEB1, TOP2A, MYC, FANCM, FOXA1, TYMS, ERCC1, MMP2, PROM1, PTEN, FGFR2, CCND1, SNAI2, JUN, YAP1, BRCA2, TNF, MIR145, CD44, CTNNB1, BAP1, AKT1,
VDR, MTDH, MTOR, ERBB2, IGF2, JAK2, PEBP1
